Gene list: SSBP2
Species: Homo sapiens
Database: Enrichr library BioPlex 2017
Set type: proteins that physically interact with the named protein or belong to its complex
Resource: http://bioplex.hms.harvard.edu/

Genes (14):
- ARHGAP22 (Rho GTPase activating protein 22)
- ARHGEF10 (Rho guanine nucleotide exchange factor 10)
- CLEC18A (C-type lectin domain family 18 member A)
- IDI2 (isopentenyl-diphosphate delta isomerase 2)
- ISL1 (ISL LIM homeobox 1)
- ISL2 (ISL LIM homeobox 2)
- LDB1 (LIM domain binding 1)
- LHX4 (LIM homeobox 4)
- LHX6 (LIM homeobox 6)
- LMO2 (LIM domain only 2)
- LMO4 (LIM domain only 4)
- LMX1B (LIM homeobox transcription factor 1 beta)
- SSBP3 (single stranded DNA binding protein 3)
- SSBP4 (single stranded DNA binding protein 4)
